# presynaptic endocytic zone

Organism: Homo sapiens
Source: SynGO

Annotated genes (5):
- AMPH (amphiphysin): PMID 23785143 (intacttissue, hires, antibody)
- ITSN1 (intersectin 1): PMID 23633571 (intacttissue, hires, confocal, antibody)
- MYO6 (myosin VI): PMID 19744958 (intacttissue, em, confocal, antibody)
- PACSIN1 (protein kinase C and casein kinase substrate in neurons 1): PMID 23785143 (intacttissue, hires, confocal, antibody)
- VPS35 (VPS35 retromer complex component): PMID 28482024 (intacttissue, cultneuron, em, confocal, antibody)

GO term: GO:0098833
